Gene list: GOMF_ENDOPEPTIDASE_ACTIVITY
Species: Homo sapiens
Database: MSigDB 2026.2.Hs, GO molecular function
Description: endopeptidase activity
Exact source: GO:0004175

Members (397):
ACE, ACE2, ACOT2, ACR, ADAM10, ADAM11, ADAM12, ADAM15, ADAM17, ADAM18, ADAM19, ADAM2, ADAM20, ADAM21, ADAM22, ADAM23, ADAM28, ADAM29, ADAM30, ADAM32, ADAM33, ADAM7, ADAM8, ADAM9, ADAMDEC1,
ADAMTS1, ADAMTS10, ADAMTS12, ADAMTS13, ADAMTS14, ADAMTS15, ADAMTS16, ADAMTS17, ADAMTS18, ADAMTS19, ADAMTS2, ADAMTS20, ADAMTS3, ADAMTS4, ADAMTS5, ADAMTS6, ADAMTS7, ADAMTS8, ADAMTS9, ADGB, ADGRG6, AFG3L2, APEH, ASPRV1, ASTL,
ATG4A, ATG4B, ATG4C, ATG4D, ATP23, AZU1, BACE1, BACE2, BLMH, BMP1, C1R, C1RL, C1S, C2, CAPN1, CAPN10, CAPN11, CAPN12, CAPN13, CAPN14, CAPN15, CAPN2, CAPN3, CAPN5, CAPN6,
CAPN7, CAPN8, CAPN9, CAPNS1, CAPNS2, CARD16, CARD17P, CARD18, CARD8, CASP1, CASP10, CASP12, CASP14, CASP2, CASP3, CASP4, CASP5, CASP6, CASP7, CASP8, CASP9, CELA1, CELA2A, CELA2B, CELA3A,
CELA3B, CFB, CFD, CFI, CFLAR, CIROP, CLCA1, CLCA2, CLCA4, CLPP, CMA1, CORIN, CPNE1, CPS1, CTRB1, CTRB2, CTRC, CTRL, CTSB, CTSC, CTSD, CTSE, CTSF, CTSG, CTSH,
CTSK, CTSL, CTSO, CTSS, CTSV, CTSW, CTSZ, DAG1, DDI1, DDI2, DHH, DPP4, ECE1, ECE2, ECEL1, ELANE, ERAP1, ERAP2, ESPL1, F10, F11, F12, F2, F3, F7,
F9, FAP, FURIN, GZMA, GZMB, GZMH, GZMK, GZMM, HABP2, HGFAC, HM13, HP, HPN, HPR, HTRA1, HTRA2, HTRA3, HTRA4, IDE, IHH, IMMP1L, IMMP2L, JMJD7, KDM8, KEL,
KLK1, KLK10, KLK11, KLK12, KLK13, KLK14, KLK15, KLK2, KLK3, KLK4, KLK5, KLK6, KLK7, KLK8, KLK9, KLKB1, LGMN, LMLN, LONP1, LONP2, LPA, LTF, MALT1, MASP1, MASP2,
MBTPS1, MBTPS2, MEP1A, MEP1B, MIPEP, MME, MMEL1, MMP1, MMP10, MMP11, MMP12, MMP13, MMP14, MMP15, MMP16, MMP17, MMP19, MMP2, MMP20, MMP21, MMP23B, MMP24, MMP25, MMP26, MMP27,
MMP28, MMP3, MMP7, MMP8, MMP9, NAPSA, NCSTN, NLN, NLRP1, NRDC, NRIP2, NRIP3, OMA1, OVCH1, OVCH2, PAPPA, PAPPA2, PARL, PCSK1, PCSK2, PCSK4, PCSK5, PCSK6, PCSK7, PCSK9,
PDIA3, PGA3, PGA4, PGA5, PGC, PHEX, PIDD1, PIGK, PIK3IP1, PIP, PITRM1, PLAT, PLAU, PLG, PMPCA, PMPCB, PREP, PREPL, PROC, PROZ, PRRG1, PRRG2, PRRG3, PRRG4, PRSS1,
PRSS12, PRSS2, PRSS21, PRSS22, PRSS23, PRSS27, PRSS29P, PRSS3, PRSS33, PRSS36, PRSS38, PRSS3P2, PRSS41, PRSS42P, PRSS45P, PRSS46P, PRSS47P, PRSS48, PRSS50, PRSS51, PRSS53, PRSS54, PRSS55, PRSS56, PRSS57,
PRSS58, PRSS8, PRTN3, PSEN1, PSEN2, PSMA6, PSMB10, PSMB11, PSMB5, PSMB6, PSMB7, PSMB8, PSMB9, RCE1, REN, RHBDD1, RHBDD2, RHBDD3, RHBDL1, RHBDL2, RHBDL3, SEC11A, SEC11B, SEC11C, SENP1,
SENP2, SENP5, SENP6, SENP7, SFRP1, SHH, SPG7, SPPL2A, SPPL2B, SPPL2C, SPPL3, SPRTN, ST14, TASP1, THOP1, TINAG, TLL1, TLL2, TMEM59, TMPRSS11A, TMPRSS11B, TMPRSS11D, TMPRSS11E, TMPRSS11F, TMPRSS12,
TMPRSS13, TMPRSS15, TMPRSS2, TMPRSS3, TMPRSS4, TMPRSS5, TMPRSS6, TMPRSS7, TMPRSS9, TPP1, TPP2, TPSAB1, TPSB2, TPSD1, TPSG1, TRABD2A, TRABD2B, TYSND1, UBAC2, UCHL1, UQCRC2, USP1, USP10, USP11, USP12,
USP13, USP14, USP15, USP16, USP2, USP20, USP27X, USP29, USP30, USP33, USP34, USP37, USP48, USP49, USP5, USP6, USP7, USP8, USP9X, YBEY, YME1L1, ZMPSTE24
